Bryant-Li-Bhoj neurodevelopmental syndrome 2
Homo sapiens, Alliance of Genome Resources disease annotations

A Bryant-Li-Bhoj neurodevelopmental syndrome that is characterized predominantly by moderate to severe global developmental delay with impaired intellectual development, poor or absent speech, and delayed motor milestones nd that has material basis in heterozygous mutation in the H3F3B gene on chromosome 17q25.

Identifier: DOID:0051012
Synonyms: BRYLIB2
Parent terms: is a Bryant-Li-Bhoj neurodevelopmental syndrome
Evidence codes: IAGP association of genotype and phenotype

Associated genes (1):
- H3-3B (H3.3 histone B): implicated, IAGP
